Organism: Xenopus tropicalis
Source: Gene Ontology annotations
Aspect: cellular component
Evidence codes: IBA biological aspect of ancestor

Genes annotated directly (1):
- wdr18 (WD repeat domain 18): part of, IBA

GO term: rixosome complex
A conserved RNA endonuclease complex required for spreading and epigenetic inheritance of heterochromatin. The rixosome contains six unique subunits: three structural subunits (Crb3, Rix1, and Ipi1) which form the core of the complex, and three catalytic subunits (the endonuclease Las1, the polynucleotide kinase Grc3, and the AAA-type ATPase Mdn1), which are involved in the processing of ribosomal RNA precursors. All subunits are essential for viability and are conserved from yeast to mammals, including humans.
Identifier: GO:0120330
Parent terms: is a endoribonuclease complex
